Organism: Homo sapiens
Source: GenCC gene-disease validity submissions

Genes (2):
- COL11A1 (collagen type XI alpha 1 chain): supportive (autosomal dominant, Orphanet) PMID:21035103
- COL11A2 (collagen type XI alpha 2 chain): supportive (autosomal dominant, Orphanet) PMID:22246659

Disease: fibrochondrogenesis
Identifier: MONDO:0016068
